Structure: P12.aaap
Species: Caenorhabditis elegans
Database: WormBase anatomy annotations
Description: post-embryonic cell of pedigree P12.aaap
Identifier: WBbt:0007232
Parent terms: is a apoptotic cell; is a post-embryonic cell

Genes expressed here (2):
- egl-5 (Homeobox protein egl-5): WBPaper00003426
- pag-3 (Zinc finger protein GFI1 homolog pag-3): WBPaper00005229
